Organism: Arabidopsis thaliana
Source: Gene Ontology annotations
Aspect: molecular function
Evidence codes: IDA direct assay

Genes annotated directly (2):
- ALMT9 (aluminum-activated malate transporter 9): enables, IDA PMID:18005230
- AT1G25480 (aluminum activated malate transporter family protein): enables, IDA PMID:28874508

Further genes annotated to more specific terms (21):
- AT1G20816 (outer envelope pore-like protein)
- AT1G76405 (outer envelope pore 21B-like protein)
- AT2G45870 (Bestrophin-like protein)
- AT3G27930 (beta-galactosidase)
- AT3G61320 (Bestrophin-like protein)
- AT5G33280 (Voltage-gated chloride channel family protein)
- AT5G37610 (Eukaryotic porin family protein)
- CLC-A (chloride channel A)
- CLC-B (chloride channel B)
- CLC-C (chloride channel C)
- CLC-D (chloride channel D)
- OZS1 (C4-dicarboxylate transporter/malic acid transport protein)
- SLAH1 (SLAC1 homologue 1)
- SLAH2 (SLAC1 homologue 2)
- SLAH3 (SLAC1 homologue 3)
- SLAH4 (SLAC1 homologue 4)
- VDAC1
- VDAC2
- VDAC3
- VDAC4
- VDAC5

GO term: monoatomic anion channel activity
Enables the energy-independent facilitated diffusion of a monoatomic anion through a transmembrane aqueous pore or channel.
Identifier: GO:0005253
Parent terms: is a monoatomic ion channel activity; is a monoatomic anion transmembrane transporter activity
Child terms with annotated genes: chloride channel activity (7); voltage-gated monoatomic anion channel activity (21)
